Lysophosphatidic Acid LPA6 Signalling
Rattus norvegicus, PathWhiz, Enrichment Map gene sets

Identifier: PW064749
Note: members projected from human orthologs

Genes (5):
- Akt1 (AKT serine/threonine kinase 1)
- Gnb1 (G protein subunit beta 1)
- Lpar6 (lysophosphatidic acid receptor 6)
- Adcy1 (adenylate cyclase 1)
- Srf (serum response factor)
